# positive regulation of endoplasmic reticulum tubular network organization

Organism: Sus scrofa
Source: Gene Ontology annotations
Aspect: biological process
Evidence codes: IEA electronic annotation

Any process that activates or increases the frequency, rate or extent of endoplasmic reticulum tubular network organization.

Genes annotated directly (3):
- LNPK (lunapark, ER junction formation factor): involved in, IEA
- RAB3GAP1 (RAB3 GTPase activating protein catalytic subunit 1): involved in, IEA
- RAB3GAP2 (RAB3 GTPase activating non-catalytic protein subunit 2): involved in, IEA

Identifier: GO:1903373
Synonyms: positive regulation of endoplasmic reticulum tubular network organisation; positive regulation of ER tubular network organisation; positive regulation of ER tubular network organization; up regulation of endoplasmic reticulum tubular network organisation; up regulation of endoplasmic reticulum tubular network organization; up regulation of ER tubular network organisation
Parent terms: is a positive regulation of organelle organization; is a regulation of endoplasmic reticulum tubular network organization
Regulates: positively regulates endoplasmic reticulum tubular network organization
